Organism: Danio rerio
Source: FishEnrichr library Phenotype GeneRIF Predicted zscore
Set type: genes predicted for the term from their co-expression with genes already linked to it

Genes (59):
ackr3b, agt, ajuba, aldh8a1, amotl2a, angptl2b, angptl6, anxa4, apoc1, cat, cldn15lb, cnn2, creb3l2, csad, cxadr, dhrs9, dio1, dio2, dlc, dusp6, eepd1, enc3, ephb4b, esr2b, f10,
flt1, foxa2, fzd2, gpc4, gpx4a, hamp, heg1, hes1, hsd17b4, id1, igf1, igf2b, ihha, kdr, krt8, leg1.2, met, mmp15b, myo1b, net1, pes1, plod1a, plxnb2a.1, rhoua, sdc2,
sele, shbg, slc2a2, slco1d1, st3gal7, ttpa, wnt5b, yap1, ybx1

Gene list: hepatoblast
